Organism: Rattus norvegicus
Source: Gene Ontology annotations
Aspect: biological process
Evidence codes: IBA biological aspect of ancestor; IDA direct assay; IEA electronic annotation; IEP expression pattern; IMP mutant phenotype; ISO sequence orthology; ISS sequence or structural similarity

Genes annotated directly (20):
- Acvr2a (activin A receptor type 2A): involved in, IMP PMID:27769861
- Ambra1: acts upstream of or within, ISO | involved in, IEA
- Arsa (arylsulfatase A): involved in, IDA PMID:8037
- Arsb (arylsulfatase B): involved in, IDA PMID:8037
- Atg12: involved in, IMP PMID:18059433; IEA
- Atg3: involved in, IEP PMID:17110912; ISS; IEA; ISO
- Atg5: involved in, IMP PMID:18059433; IEA; ISS; ISO
- Atg7: acts upstream of or within, ISO | involved in, ISS; IEA; ISO
- Atg9b: acts upstream of or within, ISO | involved in, IEA
- Becn1 (beclin 1): acts upstream of or within, ISO | involved in, IMP PMID:16697404; IMP PMID:25238224; IEA; ISS; 1 more
- Ctsb (cathepsin B): involved in, IEP PMID:18567942
- Drd2 (dopamine receptor D2): involved in, IDA PMID:26649942
- Drd3 (dopamine receptor D3): involved in, IMP PMID:26649942
- Eva1a (eva-1 homolog A, regulator of programmed cell death): acts upstream of or within, ISO | involved in, IBA
- Inhba (inhibin subunit beta A): involved in, IDA PMID:27769861
- LOC100363472 (nuclear receptor-binding factor 2-like): involved in, IEA; IBA; ISO
- Map1lc3a (microtubule-associated protein 1 light chain 3 alpha): involved in, IDA PMID:16420522
- Nrbf2 (nuclear receptor binding factor 2): involved in, IEA; IBA; ISO
- Nrbf2l1 (nuclear receptor binding factor 2 like 1): involved in, IEA; IBA; ISO
- Vmp1 (vacuole membrane protein 1): involved in, IDA PMID:17940279; ISO

Genes annotated directly: involved in, ISS; ISO (6):
- Trappc4 (trafficking protein particle complex subunit 4)
- Dnm2 (dynamin 2)
- S100a9 (S100 calcium binding protein A9)
- Syt11 (synaptotagmin 11)
- Rab1a (RAB1A, member RAS oncogene family)
- Wdr45 (WD repeat domain 45)

Genes annotated directly: involved in, ISO (21):
Atg10, Atg4a, Atg4b, Atg4c, Chmp1b, Chmp2a, Chmp2b, Chmp4b, Chmp4c, Itgb4, Lamp2, Map1lc3b, Mxd3, Rab24, Scarb2, Tbc1d5, Tp53, Trim5, Ube2m, Vps39, Vti1a

Genes annotated directly: involved in, IEA; ISO (15):
Vps51, Chmp3, Ulk1, Chmp1a, Atp13a2, C1h19orf12, Ulk2, Anxa7, Chmp5, Atg4d, Wipi1, Atg14, Trim17, Chmp7, Chmp6

Genes annotated directly: involved in, IEA (7):
Atg101, Atg13, Atg2a, Atg2b, Bcas3, Ulk3, Vps11

Genes annotated directly: acts upstream of or within, ISO (28):
Ap5z1, Bmal1, C20h6orf89, Col6a1, Creg1, Ei24, Elp6, Epg5, Epm2a, Gimap6, Gusb, Herc1, Hmga1, Hspa8, Lyn, Mfsd8, Naglu, Nhlrc1, Npc1, Pik3c3, Pmp22, Psen1, Retreg1, Smurf1, Srpx,
Umod, Vps13a, Wdr47

Genes annotated directly: involved in, ISS; IEA; ISO (5):
- C9orf72 (C9orf72, member of C9orf72-SMCR8 complex)
- Vcp (valosin-containing protein)
- Sqstm1 (sequestosome 1)
- Tecpr1 (tectonin beta-propeller repeat containing 1)
- S100a8 (S100 calcium binding protein A8)

Genes annotated directly: acts upstream of or within, ISO | involved in, IEA; ISO (5):
Rb1cc1, Uvrag, Becn2, Atg9a, Gba1

Shown not to apply (1):
- Atg16l2

Further genes annotated to more specific terms (170):
Ogt Stx12 Vps13c AABR07048992.1 Pik3c2b Wdr81 Rab2a Vps18 Spg11 Tp53inp2 Cln3 Snx7 Capn10 Atm Calm3 Vps13d Eif2s1 Acbd5l1 Ap4m1 Lrba Cdkn2a Ctsd Myo5a Rab33a Irgm
Retreg3 Rab33b Irgq Spata33 Vps4a Ifgga2l1 Pacs2 Calcoco2 Zfp418 Gaa Snap29 Rab3gap2 Pdcd6ip Arhgap26 Sec62 Atg16l2 LOC134483037 Rubcnl Arfip2 Atp6v0a4 Zfyve26 Calm2 Ifgga4l Pip4k2a Fundc2b
Timm23 Rab7a Stbd1 Elavl1 Nbr1 Calm1 Vps16 Plekhm1 Rtn3 Ccpg1 Pdzd8 Snapin LOC134484162 Tcirg1 Snf8 Vps25 Pink1 Hdac6 Vps33a Bcl2l13 Ubac2 Tp53inp1 Ubqln1 Wdfy3 Bnip3
AABR07001519.1 Vamp8 Rnf213 Atg16l1 Atp6v0a1 Yod1 Uba5 Vps41 Pik3r4 Stx17 Tom1 Snx14 Spart Hdac10 Lgals8 Fundc1 Rimoc1 Armc3 Fbxo7 Ufm1 Abi2 Nipsnap3a Phb2 Pex5 Hsp90aa1
Rab2b Emc6 Acbd5 Vps4b Zfyve1 Fbxl4 Elapor1 Nipsnap1 Wipi2 Ubqln2 Cisd2 Stub1 Mcoln1 Stam2 Nipsnap2 Vps37b Stam Atp2a2 RGD1559575 Pik3c2a Vti1b Ifi47 Vamp7 Rab23 Ppargc1a
Diaph3 Tex264 Pjvk Nipsnap3b Tmem41b Rab19 Wdr45b Prkn Gabarapl2 Dnajc16 Synpo2 Slc25a46 Ddrgk1 Clu Traf6 Mfn2 Plaa Hsp90ab1 Ufl1 Rab39a Optn Tmem74 Arl8b Gabarap Haus8l2
Pip4k2b Trim32 Retreg2 Afg2b Rab43 Ufc1 Ubxn6 Spata18 Vps37c Pex2 Dram1 Aup1 Rab1b Clec16a Rufy4 Ykt6 Sting1 Igtp Gabarapl1 Lmx1b

GO term: autophagy
The cellular catabolic process in which cells digest cellular materials, such as organelles and other macromolecular constituents, or non-self materials such as intracellular pathogens. Autophagy serves to provide essential nutrients under conditions of cellular stress; or can remodel intracellular structures during cell differentiation.
Identifier: GO:0006914
Parent terms: is a catabolic process; is a process utilizing autophagic mechanism
Child terms with annotated genes: autophagy of mitochondrion (69); macroautophagy (215); microautophagy (21); autophagy of peroxisome (15); chaperone-mediated autophagy (12); protein targeting to vacuole involved in autophagy (7); crinophagy (1)
